# CHiP RNF2-18974828

Organism: Mus musculus
Source: Enrichr library ESCAPE
Set type: gene sets from embryonic stem cell studies: binding targets, perturbation responses, interactions and screen hits
Resource: http://www.maayanlab.net/ESCAPE/

Genes (1300):
1700001O22Rik, 1700003F12Rik, 2510009E07Rik, 41157, Grp, 6430706D22Rik, 9430077A04Rik, A330008L17Rik, AB041550, AB041803, Abca3, Abcg4, Abhd15, Abtb2, Abtb3, Ackr1, Ccr9, Ccr10, Acvrl1, Adam11, Adam12, Adam30, Adamts15, Adamts19, Adamts2, Adamts3,
Adamts5, Adamts1, Adamts7, Adamts8, Adcy1, Adcy5, Adcy8, Adcy9, Adgra2, Adgrb1, Adgrb2, Adgrl3, Adm, Adora1, Adra1a, Adra1d, Adra2a, Adra2b, Adra2c, Adrb1, Aebp1, Aff3, Afg3l2, Agap2, Agpat1, Ahsg,
AI593442, AI595406, AI646023, AI851790, Aif1l, Ajm1, Ak5, Aldh1a2, Aldh1a3, Alx3, Alx4, Amer2, Ankrd33b, Ankrd34a, Ankrd34b, Ankrd63, Ano1, Antxr2, Aox1, Apln, Apoa1, Apoa4, Apobec4, Apof, App,
Appbp2, Aqp5, Ar, Arg2, Arhgap20, Arhgap10, Arhgef17, Arhgef26, Arhgef28, Arhgef40, Arsb, Arsi, Asah1, Ascl1, Ascl2, Asic2, Bnc1, Astn2, Atoh1, Atoh8, Atp11a, Atp1a3, Atp2b3, Atp5f1c, Atp8b1, Atxn1,
Auts2, Avpr1a, AW125753, AW548124, B3gat2, B4galnt1, B4galnt2, Bace2, Bach2, Bahd1, Barhl2, Barx1, Barx2, BC004044, BC004853, BC013481, BC021891, BC038822, BC049816, BC052055, BC061194, Bcan, Bcl11a, Bcl11b, Bcl2,
Bcl2l11, Bcor, Bcorl1, Bdnf, Bhlha9, Bhlhe22, Bhlhe23, Bhlhe40, Bhlhe41, Bicc1, Bin1, Bmi1, Bmp1, Bmp2, Bmp3, Bmp4, Bmp6, Bmp7, Bmper, Boc, Brms1l, Brsk2, C130074G19Rik, C1ql1, C1ql2,
C1ql3, C1ql4, C78409, Ca10, Ca2, Ca7, Cables1, Cachd1, Cacna1e, Cacna1g, Cacna1h, Cacna1i, Cacna2d2, Cacna2d3, Cacnb2, Cacnb4, Cacng4, Cadm2, Cadm3, Calcr, Calhm1, Caln1, Camk1d, Camk2d, Camk2n1,
Camk4, Camkk1, Capn2, Caskin1, Casp7, Cavin1, Cavin3, Cbln1, Cbx4, Cbx8, Ccbe1, Ccdc177, Ccnd2, Ccno, Ccpg1, Cd244a, Cd24a, Cd83, Cdc50b, Cdh11, Cdh2, Cdh22, Cdh3, Cdh4, Cdh8,
Cdk14, Cdk5r2, Cdkn1c, Cdkn2a, Cdkn2c, Cds1, Cdx2, Cebpa, Celf4, Cerk, Cers1, Cgas, Chat, Chd3, Chrd, Chrm3, Chrna5, Chst15, Chst2, Chst7, Chst8, Chsy3, Cilp2, Cited1, Cited4,
Clcc1, Clcf1, Cldn11, Cldn23, Cldn3, Clic6, Clstn1, Clstn2, Cnih3, Cnppd1, Cntnap1, Coch, Col12a1, Col13a1, Col14a1, Col15a1, Col25a1, Col26a1, Col27a1, Col2a1, Col4a1, Col4a2, Colec12, Colgalt2, Commd3,
Comp, Cpeb1, Cpeb2, Cped1, Cpne7, Crabp1, Crhr1, Crlf1, Crtc3, Cryba2, Csgalnact1, Csmd1, Ctdspl, Ctif, Ctnnd2, Cxcl12, Cxcl14, Cxcr4, Cxxc4, Cyp19a1, Cyp1b1, Cyp24a1, Cyp26a1, Cyp27b1, D430041D05Rik,
D930020B18Rik, Dach1, Dbx1, Dcbld1, Cr2, Dennd11, Dgat2, Dgkg, Dhh, Dhrs3, Dio3, Dipk1c, Disc1, Dkk2, Dlgap2, Dlk1, Dlk2, Dll1, Dll4, Dlx1, Dlx2, Dlx3, Dlx4, Dlx5, Dmbx1,
Dmrt1, Dmrt2, Dmrt3, Dmrta2, Dnaja4, Doc2b, Dop1b, Dpf3, Dpp10, Dpysl4, Dpysl5, Drgx, Dscaml1, Duox2, Duoxa2, Dusp2, Dusp26, Dusp4, Ebf1, Ebf2, Ebf4, Ecel1, Edil3, Edn1, Efhd1,
Efna3, Efna5, Efnb2, Efr3b, Efs, Egflam, Egln1, Egln3, Egr2, Egr3, Egr4, Eif4g3, Elfn1, Elfn2, Elovl4, Emid1, Emilin2, Emilin3, Emx1, Emx2, En1, En2, Enpp1, Eomes, Hlf,
Nbl1, Epha10, Epha4, Epha5, Epha6, Epha7, Ephb1, Ephx3, Ephx4, Esr2, Esrp1, Esrrb, Esx1, Ets1, Eva1a, Eva1c, Evx1, Evx2, Extl1, Eya4, Fads3, Fads6, Fam110c, Fam114a1, Fam131b,
Fam163a, Fam181b, Fam184b, Fam217b, Fam72a, Fam78a, Fat4, Fbn1, Fbn2, Fbxo32, Fdps, Fev, Fezf2, Ffar4, Fgf12, Fgf15, Fgf16, Fgf20, Fgf3, Fgf5, Fgf8, Fgf9, Fgfr2, Fgfr3, Fhdc1,
Fibcd1, Fjx1, Fli1, Flnc, Flrt2, Flt1, Flt3, Fosl2, Foxa1, Foxa2, Foxb1, Foxb2, Foxc1, Foxc2, Foxd1, Foxd2, Foxd3, Foxd4, Foxe1, Foxe3, Foxf1, Foxf2, Foxg1, Foxl1, Foxl2,
Foxo6, Foxp2, Foxq1, Fras1, Frem2, Frzb, Fst, Fstl4, Fut4, Fxyd1, Fzd1, Fzd10, Fzd2, Fzd4, Fzd8, Gab2, Gabbr2, Gabra1, Gabra5, Gad1, Gad2, Gadd45g, Galnt12, Galnt14, Galnt16,
Galnt17, Galnt3, Galnt6, Galr1, Gas1, Gas6, Gata2, Gata3, Gata4, Gata5, Gata6, Gbx1, Gdf10, Gdf6, Gdf7, Gdnf, Gdpd5, Gfi1, Gfod1, Gfra1, Gfra2, Gfra4, Ghsr, Glis1, Glis3,
Gm266, Gm5069, Gm5089, Gm6578, Gnal, Gnas, Golim4, Gp1bb, Gpat3, Gpc1, Gpc3, Gpc6, Gpr150, Gpr176, Gpr27, Gpr50, Gpr88, Gprc5b, Gprc5c, Gramd1b, Grb10, Grb14, Grem1, Grhl2, Grid1,
Grik1, Grik3, Grin2b, Grin2c, Grip1, Grm1, Grm7, Grm8, Gsc, Gsx1, Gsx2, H2-Ab1, Haglr, Hand1, Hand2, Hapln4, Has2, Hcn4, Hcrtr1, Hdgfl3, Heg1, Helt, Hes2, Hes5, Hes7,
Hey1, Hhip, Hic1, Hivep2, Hlx, Hmga2, Hmx1, Hmx2, Hmx3, Hnf1b, Homer2, Hoxa10, Hoxa11, Hoxa13, Hoxa2, Hoxa3, Hoxa5, Hoxa6, Hoxa7, Hoxa9, Hoxb1, Hoxb13, Hoxb2, Hoxb3, Hoxb4,
Hoxb5, Hoxb6, Hoxb7, Hoxb8, Hoxb9, Hoxc10, Hoxc11, Hoxc12, Hoxc13, Hoxc4, Hoxc5, Hoxc6, Hoxc8, Hoxc9, Hoxd10, Hoxd11, Hoxd12, Hoxd13, Hoxd3, Hoxd8, Hoxd9, Hpcal4, Hpse, Hr, Hrh3,
Hrk, Hs3st2, Hs3st3a1, Hs3st3b1, Hs3st5, Hs6st2, Hs6st3, Hsf4, Hspa2, Htr1a, Htr1b, Htr6, Htra1, Htra4, Icmt, Id4, Ier5, Igf2, Igf2bp2, Igf2bp3, Igfbp5, Igfbpl1, Igsf21, Igsf23, Ihh,
Ikzf3, Il15ra, Il6ra, Ina, Inhbb, Inka1, Inka2, Insm1, Insm2, Ints7, Irf2, Irf5, Irf8, Irs1, Irs4, Irx1, Irx2, Irx3, Irx4, Irx5, Irx6, Isl2, Islr2, Itgb1, Itln1,
Itpka, Itpkb, Jag1, Jazf1, Jph1, Jph3, Jun, Kazald1, Kbtbd12, Kcna1, Kcna2, Kcna6, Kcnc2, Kcnc4, Kcnd3, Kcng3, Kcnj4, Kcnk1, Kcnk12, Kcnk13, Kcnk15, Kcnk2, Kcnk4, Kcnk9, Kcnma1,
Kcnq1, Kcns3, Kctd1, Kctd12, Kctd8, Kdr, Kif17, Kif1a, Kif21b, Kif26b, Kin, Kirrel3, Kitl, Kl, Klhdc1, Klhdc8a, Klhl14, Mafa, Klrg2, Kremen2, L3mbtl3, Lamp5, Larp1b, Lats2, Lbh,
Lbx1, Lbx2, Lcn9, Lef1, Lfng, Lgals7, Lgr5, Lhfpl3, Lhx1, Lhx2, Lhx5, Lhx6, Lhx8, Lhx9, Limch1, Lin7a, Lipg, Tbx1, Lmf2, Lmo2, Lmx1a, Lmx1b, LOC545291, LOC547127, LOC625638,
Lonrf3, Lox, Lpar3, Lpgat1, Lpl, Lrat, Lrfn5, Lrig1, Lrp2, Lrrc7, Lrrk1, Lrrn2, Lrrn4, Lrrtm1, Lrsam1, Ltbp2, Ltk, Lyn, Lypd1, Lypd6b, Mab21l1, Maf, Mafb, Mamld1, Map6,
Mapk11, Mapk12, Mapk9, Ebf3, Mapt, Mc4r, Mcam, Mcidas, Mdga1, Mdga2, Mecom, Megf11, Meis1, Meox2, Mesp1, Metrnl, Mfsd2a, Mgll, Micu2, Mixl1, Mkx, Mllt3, Mmp15, Mmp16, Mmp27,
Mn1, Mnx1, Mpp3, MRG1, Mroh5, Msc, Msx1, Msx2, Msx3, Mxi1, Myb, Mycl, Myh8, Myo5b, Myrip, Nags, Nat8l, Ncald, Ncam1, Ncs1, Ndnf, Nebl, Necab2, Nefl, Nefm,
Negr1, Nell1, Nell2, Nes, Neurod2, Neurog1, Neurog2, Neurog3, Nexn, Nfatc1, Nfia, Nfic, Nfil3, Nfix, Ngef, Nhlh2, Niban2, Nin, Nipal4, Nkd1, Nkx1-2, Nkx2-1, Nkx2-2, Nkx2-3, Nkx2-4,
Nkx2-5, Nkx2-9, Nkx3-1, Nkx3-2, Nkx6-1, Nkx6-2, Nmnat2, Nog, Nol4, Notch1, Notum, Npas1, Npas2, Npas3, Npffr2, Nphs2, Npnt, Npr1, Npr2, Npr3, Nptx1, Npy, Nr2e1, Nr2f1, Nr2f2,
Nr4a2, Nr5a1, Nrcam, Nrg3, Nrgn, Nrk, Nrn1, Nrp1, Nrp2, Nrxn2, Nsg1, Nt5e, Ntn1, Ntn4, Ntng1, Ntrk2, Ntrk3, Nxph1, Ocln, Olfm2, Olig1, Olig2, Olig3, Onecut1, Onecut2,
Onecut3, Oprd1, Id3, Or4p19, Osbpl6, Osr1, Osr2, Otop1, Otp, OTTMUSG00000006683, Otx1, Otx2, Ovol1, Ovol2, Oxtr, P2ry1, P4ha2, Panx2, Pag1, Pappa, Paqr9, Parp12, Parp8, Pax1, Pax2, Pax3,
Pax6, Pax7, Pax8, Pax9, Pbx3, Pcdh1, Pcdh10, Pcdh11x, Pcdh17, Pcdh18, Pcdh7, Pcdh8, Pcdhac2, Pde10a, Pde3a, Pde3b, Pde4a, Pde8a, Pdgfb, Pdgfra, Pdlim2, Peg12, Penk, Pfdn4, Pgr,
Phldb1, Phox2a, Phox2b, Phtf2, Pitpnm3, Pitx1, Pitx2, Pitx3, Pknox2, Pkp1, Plaat5, Plau, Plekha2, Plekhh3, Plekho1, Plk5, Pllp, Plxna4, Plxnc1, Plxnd1, Podxl, Popdc3, Pou3f1, Pou3f2, Pou3f3,
Pou4f2, Pou4f3, Ppargc1b, Ppm1e, Ppm1h, Ppm1l, Ppm1m, Ppme1, Ppp1r1b, Ppp1r3b, Ppp1r9b, Ppp2r2c, Prag1, Prap1, Prdm13, Prdm14, Prdm16, Prdm6, Prickle1, Prima1, Prkag2, Prkce, Prkch, Prkg1, Prkg2,
Rax, Prok2, Prokr2, Prom1, Prox1, Prr15, Prr18, Prrx1, Prss12, Prss23, Try4, Pstpip2, Ptf1a, Ptger3, Ptger4, Pth1r, Pthlh, Ptpn14, Ptpn18, Ptpn5, Ptprm, Ptprt, Ptpru, Ptprz1, Ptrh2,
PUNC, Pxdc1, Pxt1, Rab20, Rab3a, Rab5if, Rab6b, Rai1, Rasgrf1, Rasl10a, Rasl10b, Rassf10, Rassf2, Rbfox1, Rcc1, Rcsd1, Reln, Ret, Retsat, Rftn1, Rfx4, Rgl3, Rgma, Rgs10, Rgs17,
Rgs20, Rgs6, Rgs7bp, Rgs9bp, Rhbdl3, Rhobtb1, Rims4, Ripk2, Ripk4, Ripply3, Rnd1, Rnf150, Rnf220, Rnf227, Rora, Rpl39l, Rprml, Rragd, Rreb1, Rrp1b, Rspo1, Rspo2, Rtn1, Rtn4r, Rtn4rl1,
Rtn4rl2, Runx1, Rxfp3, Ryr2, S1pr5, Sall3, Samd4, Samd5, Satb2, Scarf2, Scn4b, Scn5a, Scn7a, Scrt1, Scube2, Scyl1, Sdc1, Sdk2, Sel1l3, Sema3f, Sema5a, Sema5b, Sema6a, Sema6d, Senp1,
Sertm1, Setd7, Sez6, Sez6l, Sfmbt2, Sfrp1, Sfrp2, Sfrp5, Sp5, Sgpp1, Sgpp2, Sh3pxd2a, Sh3rf3, Shank3, Shc3, Shc4, Shcbp1l, She, Shh, Shisa2, Shisa3, Shisa6, Shox2, Shroom1, Siah2,
Sidt1, Sim1, Sim2, Sirpa, Six1, Six2, Six3, Six6, Skida1, Skor1, Slc16a2, Slc16a9, Slc1a2, Slc22a23, Slc24a2, Slc24a4, Slc2a10, Slc30a10, Slc30a3, Slc35d3, Slc39a8, Slc43a1, Slc4a4, Slc5a1, Slc6a20a,
Slc6a4, Slc6a5, Slc7a8, Slc9a2, Slc9a5, Slit2, Slitrk2, Smad6, Smarca2, Smarcd3, Smoc2, Smo, Snap91, Snph, Sntb1, Sntg1, Sobp, Socs1, Sorbs1, Sorcs3, Sowaha, Sowahb, Sox1, Sox11, Sox13,
Sox17, Sox18, Sox1ot, Sox21, Sox3, Sox4, Sox7, Sox8, Sox9, Sp8, Sp9, Spats2l, Sphk1, Spock1, Spock3, Spon1, Spsb1, Spsb4, Srd5a2, Srms, Srsf10, Ssbp2, Sstr1, St3gal1, St8sia1,
St8sia2, St8sia6, Stac2, Stk32a, Stk32c, Stk39, Strip2, Stxbp5, Stxbp6, Svep1, Synm, Sypl2, Syt12, Syt6, T, Taco1, Tacstd2, Tbc1d1, Tbc1d4, Tbr1, Tbx15, Tbx18, Tbx2, Tbx20, Tbx21,
Tbx4, Tdrd6, Tenm4, Terb1, Tesc, Tescl, Tfap2a, Tfap2b, Tfap2c, Tfap2d, Tfap2e, Tgfb1, Tgfb2, Tgfbr2, Tgfbr3, Thbd, Thpo, Tifa, Tlcd4, Tll1, Tlx1, Tlx2, Tlx3, Tmcc3, Tmem108,
Tmem121b, Tmem132d, Tmem132e, Tmem151a, Tmem163, Tmem178, Tmem179, Tmem181a, Tmem215, Tmem229a, Tmem267, TMEM28, Tmtc1, Tnfaip2, Tnfsf9, Tnxb, Tox, Tpm1, Traf4, Trib2, Tril, Trim47, Trim9, Trp73, Tsc22d3,
Tshz1, Tshz3, Ttc7, Tubg2, Tubgcp4, Tulp1, Twf1, Twist2, Ucn, Ugt1a1, Unc5b, Unc5c, Unc5d, Uncx, Usp44, Ust, Vash2, Vax1, Vax2, Vcan, Vgf, Vgll2, Vldlr, Vmn1r233, Vstm2a,
Vstm2b, Vsx2, Vwc2, Wdr86, Wnk2, Wnt1, Wnt10a, Wnt10b, Wnt11, Wnt2b, Wnt3, Wnt3a, Wnt5a, Wnt6, Wnt7a, Wnt7b, Wnt9a, Wnt9b, Wrap73, Wt1, Xrcc5, Zbtb16, Zbtb24, Zbtb46, Zbtb7c,
Zc3hav1, Zcwpw1, Zdhhc14, Zfhx4, Zfp280d, Zfp467, Zfp469, Zfp503, Zfp521, Zfp536, Zfp579, Zfpm1, Zfpm2, Zhx1, Zhx2, Zic1, Zic2, Zic5, Zmiz1os1, Znhit3, Znrf4

Study: PMID:18974828
